# RS-17053

Organism: Homo sapiens
Source: DGIdb

Targets (9):
- ALOX15 (arachidonate 15-lipoxygenase): DTC
- CYP2D6 (cytochrome P450 family 2 subfamily D member 6 (gene/pseudogene)): DTC
- TP53 (tumor protein p53): DTC
- CYP2C19 (cytochrome P450 family 2 subfamily C member 19): DTC
- ADRA1D (adrenoceptor alpha 1D): inhibitor; GuideToPharmacology
- CYP1A2 (cytochrome P450 family 1 subfamily A member 2): DTC
- ADRA1A (adrenoceptor alpha 1A): inhibitor; GuideToPharmacology
- MAPK1 (mitogen-activated protein kinase 1): DTC
- CYP3A4 (cytochrome P450 family 3 subfamily A member 4): DTC
